# spermatogenic failure 46

Organism: Homo sapiens
Source: Rat Genome Database disease ontology annotations
Evidence codes: IAGP association of genotype and phenotype; ISS sequence or structural similarity

A spermatogenic failure characterized by male infertility due to asthenoteratozoospermia with multiple morphologic abnormalities of the flagella and disorganization of the axonemal and periaxonemal structures that has material basis in homozygous or compound heterozygous mutation in the DNAH8 gene on chromosome 6p21.2.

Genes annotated directly (1):
- DNAH8 (dynein axonemal heavy chain 8): IAGP from ClinVar; IAGP from OMIM; IAGP from ClinVar PMID:16199547; 5 more

Identifier: DOID:0112164
Synonyms: DNAH8-RELATED CONDITION; SPGF46
Parent terms: is a autosomal recessive disease; is a spermatogenic failure
